TMEM151A (Homo sapiens): relations recorded in curated interaction databases

TMEM151A interacts with SLC31A1 (BioGRID) [PMID 33961781].